Organism: Homo sapiens
Source: Harmonizome dataset GO Molecular Function Annotations 2023
Set type: molecular function
Association: gene-molecular function associations from curated gene annotations
Measurement: association by literature curation

Genes (19):
NT5C2, AK4, NME2, DTYMK, TK1, HEXIM1, NME1, AK1, AK8, AK7, NME4, AK5, CMPK2, NOL9, CMPK1, NME2P1, NME3, NME6, AK9

Gene list: nucleobase-containing compound kinase activity
Catalysis of the transfer of a phosphate group, usually from ATP or GTP, to a nucleobase, nucleoside, nucleotide or polynucleotide substrate. (Gene Ontology, GO_0019205)
Link: http://amigo.geneontology.org/amigo/term/GO:0019205
